Organism: Xenopus tropicalis
Source: Gene Ontology annotations
Aspect: biological process
Evidence codes: IBA biological aspect of ancestor; IEA electronic annotation; ISS sequence or structural similarity

Genes annotated directly (3):
- ccbe1 (collagen and calcium binding EGF domains 1): acts upstream of or within, IEA
- foxc2 (forkhead box C2): acts upstream of or within, ISS
- sox18 (SRY-box 18): involved in, IBA

GO term: lymphangiogenesis
Lymph vessel formation when new vessels emerge from the proliferation of pre-existing vessels.
Identifier: GO:0001946
Synonyms: lymph vessel formation
Parent terms: is a anatomical structure morphogenesis; is a anatomical structure formation involved in morphogenesis; part of lymph vessel morphogenesis
